abnormal renal corpuscle morphology
Mus musculus (genes given as human orthologs), Harmonizome dataset MPO Gene-Phenotype Associations

any structural anomaly of the structure containing the glomerular capsule and the glomerulus that serves as the initial blood-filtering component of a nephron (Mammalian Phenotype Ontology, MP_0002827)

Link: http://www.informatics.jax.org/searches/Phat.cgi?id=MP:0002827
Set type: phenotype
Association: gene-phenotype associations from phenotyping studies of knockout mice
Measurement: association by various assays depending on phenotype

Genes (235):
ABCA1, ACE, ACTN4, ADIPOQ, ADM, AGA, AGER, AGT, AMPD2, ANK1, APCS, APOE, APRT, ARHGDIA, ARID5B, ASH1L, ASIP, ASL, ATP7A, BAG6, BCAM, BCL2, BCL2L11, BCR, BDKRB2,
BHLHE40, BICC1, BMP4, BMP7, BMPER, C1GALT1, C1QA, C3, C4A, CCNI, CCR1, CCR2, CD151, CD1D, CD2AP, CD55, CD72, CDKN1A, CDKN1C, CDKN2C, CEBPB, CFH, CFI, CHD2, CLU,
COL18A1, COL4A3, COL4A4, COL4A5, COMT, CORO1A, CPB2, CRIM1, DCN, DDR1, DKC1, DLG1, DNASE1, DTX1, E2F2, ESR1, ESRRG, F2RL1, FAM20C, FAS, FASLG, FAT1, FBLN1, FCGR2B, FGF23,
FGFR2, FOXC2, FOXD1, FRAS1, G6PC1, GADD45A, GADD45B, GAS6, GDNF, GLB1, GLIS2, GLIS3, GNB1L, GNE, GOLM1, GPR4, GPX7, GRM1, GSTK1, GUSB, HMOX1, HP, HPRT1, HR, IFNG,
IFT172, IGF2BP1, IKZF3, IL12RB2, INPP5E, INS, INVS, ITGA1, ITGA3, JAK1, KIRREL1, KIT, LAMA5, LAMB2, LAMC1, LAT, LCAT, LEP, LEPR, LGMN, LGR4, LIMK2, LMX1B, LYN, LZTS2,
MAFB, MAN2A1, MAN2C1, MARK2, MAS1, MET, MGAT2, MGAT5, MGP, MIR192, MKS1, MMP14, MPV17, MTA2, MTSS1, MTUS1, MXI1, MYH9, MYO1E, NAGLU, NCKAP1L, NF1, NFE2L2, NOS3, NOTCH2,
NPHP3, NPHS1, NPHS2, NR3C2, PAX2, PBX1, PDCD1, PDGFB, PDGFRB, PDS5A, PDSS2, PEX13, PGAP3, PGM3, PIK3C2A, PKD2, PKHD1, PKN1, PLCG2, PODXL, POLB, PPT1, PRDX6, PRKCD, PRKDC,
PTGIS, PTGS2, PTPN22, PTPRC, PTPRO, RASGRP1, RASSF5, RC3H1, RELB, REN, RET, RO60, RPL22, RRM2B, SALL1, SCARF1, SCGB1A1, SCTR, SERPINE1, SGPL1, SIAE, SIRT1, SLC3A1, SMAD3, SOCS1,
SPTA1, SPTB, STAG1, SUCO, SYK, TAL1, TANK, TCF21, TIE1, TIPARP, TK1, TLR8, TNFRSF13B, TNIP1, TNS1, TNS2, TOP3B, TRAF3IP2, TREX1, TRPS1, TRPV1, TUSC2, UMOD, UNC93B1, UOX,
UROS, VEGFA, WAS, WNT11, WNT4, WT1, WWTR1, XDH, ZDHHC13, ZFP36
